OVCAR5
Homo sapiens, Harmonizome dataset DepMap CRISPR Gene Dependency

Link: https://depmap.org/portal/cell_line/ACH-001151
Set type: cell line
Association: gene-cell line associations by sensitivity of cell line to gene knockdown
Measurement: relative cell proliferation

Genes (142):
- ELFN2 (extracellular leucine rich repeat and fibronectin type III domain containing 2)
- EFNA5 (ephrin A5)
- SLC7A4 (solute carrier family 7 member 4)
- RAPH1 (Ras association (RalGDS/AF-6) and pleckstrin homology domains 1)
- RXRA (retinoid X receptor alpha)
- AIFM3 (AIF family member 3)
- BTBD3 (BTB domain containing 3)
- THAP7 (THAP domain containing 7)
- SERPIND1 (serpin family D member 1)
- LZTR1 (leucine zipper like post translational regulator 1)
- ANKRD13C (ankyrin repeat domain 13C)
- MTR (5-methyltetrahydrofolate-homocysteine methyltransferase)
- ITGB3 (integrin subunit beta 3)
- MMACHC (metabolism of cobalamin associated C)
- GPATCH2L (G-patch domain containing 2 like)
- GPAA1 (glycosylphosphatidylinositol anchor attachment 1)
- TGIF1 (TGFB induced factor homeobox 1)
- MPI (mannose phosphate isomerase)
- HOXB6 (homeobox B6)
- TNS3 (tensin 3)
- TNRC6B (trinucleotide repeat containing adaptor 6B)
- TTC28 (tetratricopeptide repeat domain 28)
- TCF20 (transcription factor 20)
- UFSP2 (UFM1 specific peptidase 2)
- EEF1E1 (eukaryotic translation elongation factor 1 epsilon 1)
- MAGT1 (magnesium transporter 1)
- SIRT1 (sirtuin 1)
- ARHGEF12 (Rho guanine nucleotide exchange factor 12)
- MTMR3 (myotubularin related protein 3)
- MGRN1 (mahogunin ring finger 1)
- LCORL (ligand dependent nuclear receptor corepressor like)
- ING1 (inhibitor of growth family member 1)
- SIAH1 (siah E3 ubiquitin protein ligase 1)
- CCNT2 (cyclin T2)
- GNB1 (G protein subunit beta 1)
- NFAM1 (NFAT activating protein with ITAM motif 1)
- RAP1GDS1 (Rap1 GTPase-GDP dissociation stimulator 1)
- FBXO42 (F-box protein 42)
- CPNE9 (copine family member 9)
- BRME1 (break repair meiotic recombinase recruitment factor 1)
- EPG5 (ectopic P-granules 5 autophagy tethering factor)
- CBLB (Cbl proto-oncogene B)
- PIGQ (phosphatidylinositol glycan anchor biosynthesis class Q)
- MEI1 (meiotic double-stranded break formation protein 1)
- HSPA13 (heat shock protein family A (Hsp70) member 13)
- QTRT2 (queuine tRNA-ribosyltransferase accessory subunit 2)
- RBM18 (RNA binding motif protein 18)
- SLC35A3 (solute carrier family 35 member A3)
- SEMA4D (semaphorin 4D)
- BCAR1 (BCAR1 scaffold protein, Cas family member)
- IPMK (inositol polyphosphate multikinase)
- ATRN (attractin)
- DYRK1A (dual specificity tyrosine phosphorylation regulated kinase 1A)
- NADK (NAD kinase)
- G3BP1 (G3BP stress granule assembly factor 1)
- C17orf67 (chromosome 17 open reading frame 67)
- RARA (retinoic acid receptor alpha)
- SLC35A2 (solute carrier family 35 member A2)
- TGM1 (transglutaminase 1)
- GNE (glucosamine (UDP-N-acetyl)-2-epimerase/N-acetylmannosamine kinase)
- CRELD2 (CRELD disulfide isomerase 2)
- OR51L1 (olfactory receptor family 51 subfamily L member 1)
- SLC35H1 (solute carrier family 35 member H1)
- AVPR2 (arginine vasopressin receptor 2)
- MESD (mesoderm development LRP chaperone)
- TSPO (translocator protein)
- FOXO1 (forkhead box O1)
- ZNF236 (zinc finger protein 236)
- BICC1 (BicC family RNA binding protein 1)
- OR4C11 (olfactory receptor family 4 subfamily C member 11)
- MTRR (5-methyltetrahydrofolate-homocysteine methyltransferase reductase)
- TFG (trafficking from ER to golgi regulator)
- RTCA (RNA 3'-terminal phosphate cyclase)
- CCDC6 (coiled-coil domain containing 6)
- SEC14L2 (SEC14 like lipid binding 2)
- CHD2 (chromodomain helicase DNA binding protein 2)
- P2RX6 (purinergic receptor P2X 6)
- ITPK1 (inositol-tetrakisphosphate 1-kinase)
- APOL6 (apolipoprotein L6)
- NKAPD1 (NKAP domain containing 1)
- ASH2L (ASH2 like, histone lysine methyltransferase complex subunit)
- OR56B4 (olfactory receptor family 56 subfamily B member 4)
- AIP (AHR interacting HSP90 co-chaperone)
- CMAS (cytidine monophosphate N-acetylneuraminic acid synthetase)
- MPLKIP (M-phase specific PLK1 interacting protein)
- PGM3 (phosphoglucomutase 3)
- SUSD5 (sushi domain containing 5)
- OR52E6 (olfactory receptor family 52 subfamily E member 6)
- SENP2 (SUMO specific peptidase 2)
- STT3A (STT3 oligosaccharyltransferase complex catalytic subunit A)
- GGNBP2 (gametogenetin binding protein 2)
- HNF1B (HNF1 homeobox B)
- LCE3D (late cornified envelope 3D)
- RHOT1 (ras homolog family member T1)
- UGP2 (UDP-glucose pyrophosphorylase 2)
- STT3B (STT3 oligosaccharyltransferase complex catalytic subunit B)
- MIDN (midnolin)
- CXXC1 (CXXC finger protein 1)
- KLF10 (KLF transcription factor 10)
- SLC44A5 (solute carrier family 44 member 5)
- CPAP (centrosome assembly and centriole elongation protein)
- SGTB (small glutamine rich tetratricopeptide repeat co-chaperone beta)
- ALG8 (ALG8 alpha-1,3-glucosyltransferase)
- TTLL12 (tubulin tyrosine ligase like 12)
- PTPN21 (protein tyrosine phosphatase non-receptor type 21)
- TAFA5 (TAFA chemokine like family member 5)
- ODR4 (odr-4 GPCR localization factor homolog)
- SREK1 (splicing regulatory glutamic acid and lysine rich protein 1)
- TRAPPC2L (trafficking protein particle complex subunit 2L)
- CDC25B (cell division cycle 25B)
- ASB14 (ankyrin repeat and SOCS box containing 14)
- CTBP2 (C-terminal binding protein 2)
- FOXM1 (forkhead box M1)
- OR51G2 (olfactory receptor family 51 subfamily G member 2)
- ELOVL7 (ELOVL fatty acid elongase 7)
- CHADL (chondroadherin like)
- TFE3 (transcription factor binding to IGHM enhancer 3)
- ACSL3 (acyl-CoA synthetase long chain family member 3)
- UXS1 (UDP-glucuronate decarboxylase 1)
- POU2F1 (POU class 2 homeobox 1)
- SEMA4B (semaphorin 4B)
- PIM3 (Pim-3 proto-oncogene, serine/threonine kinase)
- CTC1 (CST telomere replication complex component 1)
- DNAI7 (dynein axonemal intermediate chain 7)
- VSTM2A (V-set and transmembrane domain containing 2A)
- ADGRL4 (adhesion G protein-coupled receptor L4)
- PTRH2 (peptidyl-tRNA hydrolase 2)
- TRABD (TraB domain containing)
- KCTD1 (potassium channel tetramerization domain containing 1)
- SNAP29 (synaptosome associated protein 29)
- GNA12 (G protein subunit alpha 12)
- ALG5 (ALG5 dolichyl-phosphate beta-glucosyltransferase)
- MGAT1 (alpha-1,3-mannosyl-glycoprotein 2-beta-N-acetylglucosaminyltransferase)
- SREBF1 (sterol regulatory element binding transcription factor 1)
- CHMP1A (charged multivesicular body protein 1A)
- MYLIP (myosin regulatory light chain interacting protein)
- FOXA2 (forkhead box A2)
- ABI2 (abl interactor 2)
- LRP5 (LDL receptor related protein 5)
- WSCD1 (WSC domain sialate O sulfotransferase 1)
- STK32A (serine/threonine kinase 32A)
- TMED3 (transmembrane p24 trafficking protein 3)
